PCDH11Y (Homo sapiens): relations recorded in MSigDB transcription factor motif sets

PCDH11Y has its expression controlled by DBP; ELK1; FOXA1; FOXL1; GATA1; LEF1; MAZ; MEF2A; POU2F1; TEF; ZNF384.